# Estrogen receptor signaling pathway

Organism: Homo sapiens
Source: Enrichr library BioPlanet 2019
Set type: genes taking part in a curated pathway
Resource: https://tripod.nih.gov/bioplanet/

Genes (20):
AKT1 BCL2 BRAF CREB1 ELK1 ESR1 FOS GNAS GNB1 GNGT1 GPER1 JUN MAP2K1 MAPK1 MAPK14 MAPK9 NFKB1 PIK3CA PRKACA SP1
